dendritic spine head
Homo sapiens, Harmonizome dataset COMPARTMENTS Text-mining Protein Localization Evidence Scores

Distal part of the dendritic spine, that carries the post-synaptic density. (Gene Ontology, GO_0044327)

Set type: cellular component
Association: protein-cellular component associations from automated text-mining of biomedical literature
Measurement: association by text-mining

Genes (331):
GRIN2B, GRIN2A, SHANK3, GRIA1, HOMER1, DLG3, DLG1, PSD, TJP1, SHANK1, SHANK2, GUK1, DLG4, DLGAP1, CAMK2G, LRRC7, BDNF, GPHN, CALM3, CALM1, CALM2, SYP, GRIP1, GRIA2, GRM5,
PICK1, DLGAP2, HOMER2, GRIN2C, MAGI2, PPP1R9B, NLGN1, GRIA4, GRM1, PISD, SRC, CABP1, GRIA3, CRIPT, RAP1GAP, BAIAP2, RBM10, CAMK2A, DBN1, ARC, SYN1, BSN, FYN, CNKSR2, MARCHF7,
NLGN2, CTNND2, ANKS1B, IQSEC2, CASK, MPDZ, GRIK1, NHERF1, SLC16A7, GRIN2D, SDCBP2, NETO1, KCNA4, SLC17A7, BEGAIN, LRFN5, SHARPIN, DLGAP3, DNM3, PRR7, PDZK1, PDLIM5, PVALB, RGS7BP, MAP2,
ERBB4, LRPAP1, CAMK2N2, CREB1, CHRNA4, RAPGEF2, ACTN2, CALB1, NEXN, HOMER3, MAP1A, RELN, KCNJ9, CTTN, BAIAP2L1, APBA1, FMR1, LIN7A, SLC17A6, TANC2, PLEKHA1, PAK3, ISL1, ANK1, NDUFB11,
CTBP2, ARHGEF9, DISC1, GDA, INA, TARP, PLEKHA2, SCRIB, CDK5, GAD2, RNASE13, SYNGAP1, SDCBP, LRRTM1, GJD2, IL1RAPL1, KCNN2, ZDHHC8, PRICKLE2, PTCHD1, RAP1GAP2, PLPP6, EPHB2, LRRC4, PPP1R1B,
FBXO33, ADGRL3, LZTS2, GAP43, SEZ6, EIF4G2, ARF6, ZDHHC2, PLEK, RAC3, ADGRL2, RAC1, NCR3, DMD, EPHB3, TH, PTPN13, PIP4K2B, ABI2, GOPC, NETO2, SNTA1, BTBD3, GRIK2, CBLN1,
AKT1, KALRN, NRXN1, ZMYND19, LRFN4, GNB5, GRM3, APPL2, PSD2, NHERF4, VEZT, NLGN3, AKAP5, NSF, PTPN11, MECP2, OPN1MW, ERC1, SERF1B, SERF1A, APLP1, ARHGAP32, TAX1BP3, NHERF2, ASIC3,
MPP3, IQSEC3, PPP1R9A, MAPK8IP2, TBKBP1, KLHL17, OPN1LW, DLGAP4, KARS1, TRIM11, MORN4, GRID2, GABRB2, CALB2, CDH2, INPP4A, SHISA9, ITPKB, GRM2, EZR, CELSR3, LRFN1, PTPRD, SYNPO, CDC42,
IL16, EPHA4, RAPGEF6, NRG1, GRIN3A, CYP4F22, DNM2, CADM1, PTPN12, LRFN3, PREX2, NGF, PPM1F, ADAM22, GAD1, PTK2B, LRFN2, NTRK2, DTNB, NRCAM, KIF26B, EPS8, SLC32A1, SEMA4F, PTPRZ1,
SEMA3A, DRD2, CACNG2, SRCIN1, TRIM3, PBK, CCDC88C, PALS1, ARHGEF4, DAGLA, MYO5A, SORCS3, SLC16A4, MAPK1IP1L, CRMP1, STRN, CNIH2, HTRA2, ITPR3, ADGRL1, SLC16A3, NTNG1, PHC3, PLEKHG5, LGI1,
SLC1A2, GRIP2, RAB11FIP2, EPB41, ITPR1, RGS9, NIPSNAP1, TANC1, SEMA4B, SEMA4C, NLGN4X, DGKB, SAMD4A, PCDH9, NOS1, DRP2, DTNBP1, PDLIM2, PTPA, KIF1B, PATJ, CPLX2, PLCB3, RIMS3, APC,
GRID2IP, MMP24, CNP, PLK2, PPP1R12C, GSK3B, EPB41L1, NGFR, KCNJ4, CPEB1, KLHL1, FXYD6, PKD1P6, MYH15, HTR7, CYLD, UBE3A, NOSIP, KCNJ14, CPLX1, VASP, SYT1, KCNJ2, SPOCK1, MAPT,
AMPH, LRRC4C, VANGL2, HTT, KCNA2, DYNLL2, PRKAR2B, UTRN, TLL1, INSR, PAK6, SNAP25, RTN4, TMBIM4, CNR1, AFDN, APP, SST, AGRN, KCNAB2, PDLIM4, ADAM10, GIPC1, GABRA1, NDFIP1,
MTOR, DNAAF10, NTNG2, TIAM2, PPM1E, NTF4
